Organism: Bos taurus
Source: Gene Ontology annotations
Aspect: biological process
Evidence codes: IEA electronic annotation

Genes annotated directly (2):
- MCM8 (minichromosome maintenance 8 homologous recombination repair factor): involved in, IEA
- MCM9 (minichromosome maintenance 9 homologous recombination repair factor): involved in, IEA

GO term: recombinational interstrand cross-link repair
Removal of a DNA interstrand crosslink (a covalent attachment of DNA bases on opposite strands of the DNA) and restoration of the DNA by a mechanism that involves the exchange, reciprocal or nonreciprocal, of genetic material between the broken DNA molecule and a homologous DNA region.
Identifier: GO:0036298
Synonyms: recombination-dependent interstrand cross-link repair
Parent terms: is a recombinational repair; is a interstrand cross-link repair
